Disease: Hyperoxic Lung Injury
Species: Rattus norvegicus
Database: Rat Genome Database disease ontology annotations
Description: Damage to any compartment of the lung caused by an abnormal increase in the amount of oxygen.
Identifier: DOID:9004237
Parent terms: is a Lung Injury; is a Hyperoxia
Evidence codes: IDA direct assay; IEP expression pattern; IMP mutant phenotype; ISO sequence orthology

Genes annotated directly (12):
- Cyp1a1 (cytochrome P450, family 1, subfamily a, polypeptide 1): ISO PMID:24893714 | treatment, IDA PMID:15958656; ISO PMID:21745492
- Elane (elastase, neutrophil expressed): treatment, IMP PMID:11104832
- Fgf2 (fibroblast growth factor 2): IMP PMID:12626345
- Hmox1 (heme oxygenase 1): treatment, IEP PMID:23475767
- Mir21 (microRNA 21): ameliorates, IDA PMID:31537223 | exacerbates, IMP PMID:28627345
- Mmp9 (matrix metallopeptidase 9): treatment, ISO PMID:25760549
- Nqo1 (NAD(P)H quinone dehydrogenase 1): ISO PMID:16678022
- Nqo2 (N-ribosyldihydronicotinamide:quinone dehydrogenase 2): ISO PMID:16678022
- Pdgfb (platelet derived growth factor subunit B): IEP PMID:2696512
- Ptch1 (patched 1): IEP PMID:22641469
- Shh (sonic hedgehog signaling molecule): IEP PMID:22641469
- Xdh (xanthine dehydrogenase): IEP PMID:2549869
